GO term: pyrimidine nucleotide-sugar transmembrane transporter activity
Species: Sus scrofa
Database: Gene Ontology annotations
Description: Enables the transfer of a pyrimidine nucleotide-sugar from one side of a membrane to the other. Pyrimidine nucleotide-sugars are pyrimidine nucleotides in glycosidic linkage with a monosaccharide or monosaccharide derivative.
Identifier: GO:0015165
Parent terms: is a nucleotide-sugar transmembrane transporter activity
Child terms with annotated genes: CMP-N-acetylneuraminate transmembrane transporter activity (1); UDP-galactose transmembrane transporter activity (2); UDP-glucose transmembrane transporter activity (2); UDP-glucuronate transmembrane transporter activity (3); UDP-N-acetylglucosamine transmembrane transporter activity (6); UDP-N-acetylgalactosamine transmembrane transporter activity (3); UDP-xylose transmembrane transporter activity (1)
Aspect: molecular function
Evidence codes: IEA electronic annotation

Genes annotated directly: enables, IEA (6):
SLC35A1, SLC35A2, SLC35A3, SLC35A4, SLC35A5, SLC35D1

Further genes annotated to more specific terms (7):
- SLC35G6 (solute carrier family 35 member G6)
- Q15B89
- SLC35D4 (solute carrier family 35 member D4)
- SLC35D3 (solute carrier family 35 member D3)
- SLC35B1 (solute carrier family 35 member B1)
- SLC35D2 (solute carrier family 35 member D2)
- SLC35B4 (solute carrier family 35 member B4)
